Organism: Homo sapiens
Source: Harmonizome dataset Pathway Commons Protein-Protein Interactions
Set type: interacting protein
Association: protein-protein associations from low-throughput or high-throughput protein-protein interaction data
Measurement: association by data aggregation

Genes (8):
- BCAN (brevican)
- BGN (biglycan)
- CSPG4 (chondroitin sulfate proteoglycan 4)
- CSPG5 (chondroitin sulfate proteoglycan 5)
- DCN (decorin)
- FBXO6 (F-box protein 6)
- NCAN (neurocan)
- VCAN (versican)

Gene list: CHPF2
chondroitin polymerizing factor 2.  (NCBI Entrez Gene Database, 54480)
Link: http://www.ncbi.nlm.nih.gov/gene/54480
